Organism: Homo sapiens
Source: ChEA3 tissue library, all tissues
Content: genes co-expressed with the factor in samples of this tissue

Co-expressed genes (300):
TMEM244, FNDC9, CEBPZ, SLC35B3, RPL35AP35, ARAP2, PPP1R2P6, RP11-449H3.2, IKZF3, RPL35AP32, PPFIA1, RPL7L1P9, RPS4XP15, SLC7A5P1, CTAGE11P, PMPCB, MLLT10P1, AP000866.1, POLR1E, TRAV8-6, TNFRSF9, UBE2NP1, AC067945.3, AC064836.3, RAB2B,
SPDYE17, EIF4EBP2, PDE4D, EEF1B2P5, MAPK1IP1L, RBMXP4, PLEKHM1P1, ACTR6, DHX35, SETP2, CD69, RP11-304F15.5, RP11-550C4.4, RP11-612J15.3, PPP6C, CCL4, RP11-449H3.1, ECPAS, GAPDHP20, C1QTNF9, FBXW2, NUMB, MRPL39, RP11-23J18.1, RRAGC,
IMPA1P1, PLA2G4C, TTC41P, DHX36, COX6B1P4, CTC-535M15.1, TNIP3, SCAF11, THOC1, AC006026.9, RP4-675G8.3, GAPDHP74, ELAC1, INSL6, MRTO4, TRIM26, SKP1, GAPDHP22, ZBED2, INTS6L, BATF3, ELOBP1, RPLP1P13, RP1-217P22.2, UTP25,
RP3-334F4.2, RP11-177C12.4, GAPDHP27, YWHAQP5, POLR2K, LSM12, RPL3P10, TATDN1, RABEP1, BEAN1, CHCHD6, RP11-203I2.2, AC002310.10, MICOS10P3, SUGT1, EEF1E1, PKNOX1, RPL7P45, SRSF3, RP11-219I21.1, YWHAEP5, COIL, GPHRB, CRBN, NAA15,
SNRNP27, FBXW12, AC019129.1, INTS13, OSTC, RPS4XP20, TSEN2, DCAF13, PTBP2, FKBP3, RP11-244E17.1, TRIM22, CALM2, RP11-57G10.1, SMN1, ERP44, BUB3, RP11-443F16.1, SGPL1, EIF4E, MORF4L1, HIBCH, RP11-760D2.7, CCDC138, RP11-455G16.1,
RANP5, ENY2, RP11-480I12.9, MIER1, CMC1, NDUFC2-KCTD14, PRDX3, ZNF286B, AP003068.18, POLG2, SPACA7, CNOT4, MRE11, RP11-386I23.1, MTCO3P21, PAPOLG, RP11-804H8.5, OR6K1P, ARID2, MORF4L2, ANKRD10, TCF23, DDX55, C6orf62, CTC-281F24.2,
RAD52, SERINC5, CDV3, RPL5P32, LCLAT1, MRPL21, NCMAP, EPN2, SRFBP1, PAK1IP1, IMPA1, NAE1, CATSPERB, RRN3P1, TEFM, SENP8, SRGAP2B, DCLRE1C, UTP23, NIPBL, CWC22, ZNF385C, APOBEC3F, TMEM33, PDZD11,
RP11-151G12.2, ZNF90P1, SAMD8, CDS2, NDUFC1, ETNK1, UTP20, POLB, PPIL3, RP5-961K14.2, ATRX, EFCAB5, KCNH5, KDM5A, RP11-444E17.6, PHACTR2, ASF1A, SMG1P2, CCL4L2, HOOK2, SKIL, PCNP, S1PR2, SUMO1, CEP83,
MRPL42, HLTF, SBNO1, KMT2E, TPM3P9, RP11-494K3.2, HDIP1, RP1-274L7.4, PLAGL2, CLDND2, FAM76A, RP11-815N9.2, RP11-474D14.2, TENM1, CWC27, GAPDHP25, AAMDC, AK6, C1D, TMEM41B, FAM204BP, PARK7, RPL5P23, MRPL50, PPP1CB,
EIF4EP2, PDS5B, RP11-397G17.1, USP3, SNRPA1, METTL5, PPIL4, HELLS, C11orf58, CARF, ZNF396, ARL17B, ATP5F1C, TRMT10B, TMEM209, LDHB, CCDC18, DNTTIP2, CTD-2550O8.7, EXOSC8, ZNF486, SENP5, CCDC66, RTRAF, TMEM35B,
RPL12P17, SAR1A, SPDYE3, STRC, RP11-347C12.3, ZNF675, TLK1, CCND2, SARNP, DTD2, C14orf119, CTD-2179L22.1, ATP5PO, SOX4, NDUFV2, RPL17P2, DPH6, RPL36AP53, RIF1, ANAPC15, HSP90AB2P, AC008074.1, BAG4, PSMA4, CENPL,
MRPL22, HMGB1, ZNF286A, EXOSC9, CEP57, UBA3, RP11-137N23.1, BCL11A, TAF9, WNK3, ATP6V1D, PAFAH1B2, RPL7, MRPS14, PSMD11, AMZ2P1, RPL21P109, RP11-448G4.2, PSMA1, RO60, RP11-544A12.5, RPL5P3, EXOSC1, CXADR, SSBP1

Transcription factor: PHF20 (PHD finger protein 20)
